Gene list: branching morphogenesis of a nerve
Species: Danio rerio
Database: FishEnrichr library Phenotype GeneRIF Predicted zscore
Set type: genes predicted for the term from their co-expression with genes already linked to it

Genes (69):
anos1a appb bhlhe22 cacna1aa calb2b clstn1 cntn1b crb1 crmp1 dmxl2 dpysl2b dpysl3 elovl4b eno2 epha4a erbb3a gatd3l glra1 gsk3ba guca1ab.1 guca1c hdac9b hs3st3l inaa inab
kif1b klf7a ldb2a lrp2a macf1a mef2cb mlc1 myo18aa ndrg1b ndrg4 nr2f2 nsmfb ntrk3a nxph1 opn1lw1 opn1lw2 opn1sw2 opn4.1 pax6b pcdh19 prnpa rbp3 rho s100b scn8aa
sema6cb shox six3b six6b six7 slc17a7a slc1a2b slc6a5 slit1a snap25a sox5 sox9a sox9b sptan1 tet3 thrb vat1 vsx1 zeb2a
